CDC21 (Saccharomyces cerevisiae): relations recorded in curated interaction databases

CDC21 interacts with ADH1 (BioGRID) [PMID 25172955]; CCR4 (BioGRID) [PMID 29158339]; CDC45 (IntAct/BioGRID) [PMID 16601689, 17018296, 19661920, 19913425, 21362622, 21505101 and 15 more]; CDC6 (IntAct) [PMID 23851460]; CDC7 (BioGRID) [PMID 9407029, 10508166, 17018296, 19270162, 21070963, 23549044 and 2 more]; DBF4 (BioGRID) [PMID 19692334]; DEF1 (BioGRID) [PMID 25172955]; ENO2 (BioGRID) [PMID 25172955]; MCM10 (IntAct/BioGRID) [PMID 9154825, 22433841, 26686640, 26719337, 28270517, 28510759]; MCM2 (IntAct/BioGRID) [PMID 11694596, 12480933, 16093348, 18719252, 19661920, 19896182 and 16 more]; MCM3 (IntAct/BioGRID) [PMID 11694596, 12480933, 16093348, 19661920, 19896182, 19910535 and 14 more]; MCM5 (IntAct/BioGRID) [PMID 12480933, 19106085, 19661920, 19896182, 19910535, 22433841 and 12 more]; MCM6 (IntAct/BioGRID) [PMID 11694596, 12480933, 15723534, 18662997, 19661920, 19896182 and 17 more]; MCM7 (IntAct/BioGRID) [PMID 11694596, 12480933, 15723534, 17895243, 18662997, 18801730 and 15 more]; MRC1 (IntAct/BioGRID) [PMID 19620285, 19661920, 19910927, 22325992, 25870112, 26255844]; NAB2 (BioGRID) [PMID 19840948]; ORC1 (IntAct/BioGRID) [PMID 22045335, 23851460]; ORC2 (IntAct) [PMID 23851460]; ORC3 (IntAct) [PMID 23851460]; ORC4 (IntAct) [PMID 23851460]; ORC5 (IntAct) [PMID 23851460]; ORC6 (IntAct) [PMID 23851460]; PGK1 (BioGRID) [PMID 25172955]; RPS5 (BioGRID) [PMID 25172955]; RTF1 (BioGRID) [PMID 11927560].
CDC21 interacts with SKP1 (IntAct) [PMID 19882662]; SLF1 (BioGRID) [PMID 22271760]; SSA1 (IntAct) [PMID 16429126, 19536198]; SSA2 (IntAct/BioGRID) [PMID 16429126, 25172955]; TOP1 (BioGRID) [PMID 19661920]; TPK1 (BioGRID) [PMID 16319894].
CDC21 is in a complex with MCM2 (IntAct) [PMID 14681455, 15108800, 15928711]; MCM3 (IntAct) [PMID 14681455, 15108800, 15928711]; MCM5 (IntAct) [PMID 14681455, 15108800, 15928711]; MCM6 (IntAct) [PMID 14681455, 15108800, 15928711]; MCM7 (IntAct) [PMID 14681455, 15108800, 15928711].